Organism: Xenopus laevis
Source: Alliance of Genome Resources disease annotations
Evidence codes: IEA electronic annotation

Associated genes (6):
- nefh.L (neurofilament heavy chain L homeolog): marker via orthology, IEA based on NEFH (Hsa)
- hspa1a.L (heat shock protein family A (Hsp70) member 1A L homeolog): marker via orthology, IEA based on HSPA1A (Hsa)
- bdnf.S (brain-derived neurotrophic factor S homeolog): implicated via orthology, IEA based on BDNF (Hsa)
- nefh.S (neurofilament heavy chain S homeolog): marker via orthology, IEA based on NEFH (Hsa)
- bdnf.L (brain-derived neurotrophic factor L homeolog): implicated via orthology, IEA based on BDNF (Hsa)
- hspa1a.S (heat shock protein family A (Hsp70) member 1A S homeolog): marker via orthology, IEA based on HSPA1A (Hsa)

Disease: status epilepticus
A prolonged seizure or seizures repeated frequently enough to prevent recovery between episodes occurring over a period of 20-30 minutes. The most common subtype is generalized tonic-clonic status epilepticus, a potentially fatal condition associated with neuronal injury and respiratory and metabolic dysfunction. Nonconvulsive forms include petit mal status and complex partial status, which may manifest as behavioral disturbances. Simple partial status epilepticus consists of persistent motor, sensory, or autonomic seizures that do not impair cognition (see also EPILEPSIA PARTIALIS CONTINUA). Subclinical status epilepticus generally refers to seizures occurring in an unresponsive or comatose individual in the absence of overt signs of seizure activity. (From N Engl J Med 1998 Apr 2;338(14):970-6; Neurologia 1997 Dec;12 Suppl 6:25-30)
Identifier: DOID:1824
Synonyms: absence status; Complex Partial Status Epilepticus; Electrographic Status Epilepticus; Generalized Convulsive Status Epilepticus; Generalized Status Epilepticus; grand mal status
Parent terms: is a epilepsy
